GO term: hydrolase activity, acting on carbon-nitrogen (but not peptide) bonds, in cyclic amidines
Species: Xenopus tropicalis
Database: Gene Ontology annotations
Description: Catalysis of the hydrolysis of any non-peptide carbon-nitrogen bond in a cyclic amidine, a compound of the form R-C(=NH)-NH2.
Identifier: GO:0016814
Parent terms: is a hydrolase activity, acting on carbon-nitrogen (but not peptide) bonds
Child terms with annotated genes: adenosine deaminase activity (14); cytidine deaminase activity (5); dCMP deaminase activity (2); guanine deaminase activity (1); cyclohydrolase activity (6); 2'-deoxyadenosine deaminase activity (1); adenosine-phosphate deaminase activity (3)
Aspect: molecular function
Evidence codes: IEA electronic annotation

Genes annotated directly (1):
- aicda (activation-induced cytidine deaminase): enables, IEA

Further genes annotated to more specific terms (29):
- ada (adenosine deaminase)
- ada.2 (adenosine deaminase, gene 2)
- ada2 (adenosine deaminase 2)
- adad1 (adenosine deaminase domain containing 1)
- adad2 (adenosine deaminase domain containing 2)
- adar (adenosine deaminase, RNA-specific)
- adarb1 (adenosine deaminase, RNA-specific, B1)
- adarb2 (adenosine deaminase, RNA-specific, B2 (inactive))
- adat1 (adenosine deaminase, tRNA-specific 1)
- adat2 (adenosine deaminase, tRNA-specific 2)
- ampd1 (adenosine monophosphate deaminase 1)
- ampd2 (adenosine monophosphate deaminase 2)
- ampd3 (adenosine monophosphate deaminase 3)
- apobec2 (apolipoprotein B mRNA editing enzyme, catalytic polypeptide-like 2)
- atic (5-aminoimidazole-4-carboxamide ribonucleotide formyltransferase/IMP cyclohydrolase)
- cda (cytidine deaminase)
- cdadc1 (cytidine and dCMP deaminase domain containing 1)
- dctd (dCMP deaminase)
- gch1 (GTP cyclohydrolase 1)
- gch1l (GTP cyclohydrolase 1 like)
- gda (guanine deaminase)
- LOC100498023 (transmembrane protein KIAA1109-like)
- LOC101734304 (transmembrane protein KIAA1109-like)
- LOC116408872 (APOBEC-3A-like)
- mapda (N6-Methyl-AMP deaminase)
- mthfd1 (methylenetetrahydrofolate dehydrogenase (NADP+ dependent) 1, methenyltetrahydrofolate cyclohydrolase, formyltetrahydrofolate synthetase)
- mthfd2 (methylenetetrahydrofolate dehydrogenase (NADP+ dependent) 2, methenyltetrahydrofolate cyclohydrolase)
- mthfd2l (methylenetetrahydrofolate dehydrogenase (NADP+ dependent) 2 like)
- sco2 (synthesis of cytochrome C oxidase 2)
